Phenotype: Acute aspiration pneumonia
Species: Homo sapiens
Database: Human Phenotype Ontology gene annotations
Description: An acute episode of pneumonia due to the aspiration (breathing in) of food, liquid, or gastric contents into the upper respiratory tract.
Identifier: HP:0011952
Parent terms: is a Aspiration pneumonia

Genes with this phenotype in their diseases (1):
- PIGA (phosphatidylinositol glycan anchor biosynthesis class A): multiple congenital anomalies-hypotonia-seizures syndrome 2 (OMIM:300868, 1/1)
